Compound: [3H]4NMPB
Species: Homo sapiens
Database: Probes & Drugs

Targets (5):
- CHRM2 (cholinergic receptor muscarinic 2): biochemical pActivity 10.15
- CHRM3 (cholinergic receptor muscarinic 3): biochemical pActivity 10.15
- CHRM4 (cholinergic receptor muscarinic 4): biochemical pActivity 10.15
- CHRM1 (cholinergic receptor muscarinic 1): biochemical pActivity 10.15
- CHRM5 (cholinergic receptor muscarinic 5): biochemical pActivity 10.15
